GO term: membrane raft polarization
Species: Candida albicans SC5314
Database: Gene Ontology annotations
Description: The clustering and aggregation of a membrane into domains. This serves as a mechanism to compartmentalize cellular activities and to establish cell polarity.
Identifier: GO:0001766
Synonyms: lipid raft polarization; membrane polarization
Parent terms: is a membrane raft distribution
Aspect: biological process
Evidence codes: IMP mutant phenotype

Genes annotated directly (2):
- ACT1 (actin): acts upstream of or within, IMP PMID:15189988
- ERG11 (sterol 14-demethylase): acts upstream of or within, IMP PMID:15189988
